Set: GOBP_REGULATION_OF_CARDIAC_MUSCLE_CONTRACTION_BY_REGULATION_OF_THE_RELEASE_OF_SEQUESTERED_CALCIUM_ION
Species: Mus musculus
Database: MSigDB 2026.2.Mm, GO biological process
Description: regulation of cardiac muscle contraction by regulation of the release of sequestered calcium ion
Exact source: GO:0010881

Members (16):
- Ank2 (ankyrin 2, brain)
- Cacna1c (calcium channel, voltage-dependent, L type, alpha 1C subunit)
- Calm1 (calmodulin 1)
- Calm2 (calmodulin 2)
- Calm3 (calmodulin 3)
- Casq2 (calsequestrin 2)
- Dmd (dystrophin, muscular dystrophy)
- Fkbp1a (FK506 binding protein 1a)
- Fkbp1b (FK506 binding protein 1b)
- Gstm7 (glutathione S-transferase, mu 7)
- Gsto1 (glutathione S-transferase omega 1)
- Pln (phospholamban)
- Ryr2 (ryanodine receptor 2, cardiac)
- Slc8a1 (solute carrier family 8 (sodium/calcium exchanger), member 1)
- Tmem38a (transmembrane protein 38A)
- Tmem38b (transmembrane protein 38B)
